Organism: Mus musculus
Source: Enrichr library CellMarker 2024
Set type: marker genes of a cell type
Resource: http://bio-bigdata.hrbmu.edu.cn/CellMarker/

Genes (12):
Eomes, Mki67, Il2rb, Cd3e, Gzmk, Pdcd1, Cd8a, Cd8b1, Nfe2l2, Sell, Tcf7, Sod1

Set: CD8+ T Cell Undefined Mouse
